Organism: Rattus norvegicus
Source: Rat Genome Database, Mammalian Phenotype annotations

Genes whose perturbation gives this phenotype (5):
- Cacna1f (calcium voltage-gated channel subunit alpha1 F): PMID:25748727
- Galt (galactose-1-phosphate uridylyltransferase): PMID:37776278
- Mecp2 (methyl CpG binding protein 2): PMID:27313794
- Ngly1 (N-glycanase 1): PMID:32259258
- Pink1 (PTEN induced kinase 1): PMID:24969022

Phenotype: decreased grip strength
reduced ability to grasp and hold objects, often measured as time spent hanging from an object or wire
Identifier: MP:0010053
Synonyms: reduced grip strength
Parent terms: is a abnormal grip strength
